# ZNF514 (zinc finger protein 514)

Organism: Homo sapiens
Source: ChEA3 tissue library, breast
Content: genes co-expressed with the factor in samples of this tissue

Co-expressed genes (300):
NAIP KHDC4 MDM4 POGZ GOLGA8A ZNF83 NBPF15 N4BP2L2 DDX17 TIA1 ZNF160 ZNF518A WDR27 TARBP1 CFAP44 ZBTB37 AHSA2P DMTF1 CHRNA9 AGO4 SLC5A8 UBN2 ZKSCAN1 ZNF33A GPR26
MLPH LGALS8 CCDC14 BMS1P1 GABBR1 TRAF5 RP11-488L18.4 HEPACAM2 ZNF117 NBPF11 USP34 RP11-1023L17.1 LRRC37A2 DCAF8 PCGF3 GABPB2 REV1 RP11-568K15.1 NPIPB4 SMG1 RBM5 UVSSA ENOSF1 SUGP2 GOLGA2P5
ZNF621 INTS3 MGAT4A LDLRAD4 STK36 ASH1L ZNF43 RP11-124L9.2 SLFN13 ZNF528 DIP2A ZNF789 PILRB ZMAT1 PHC3 CH17-64J14.4 ZC3H11A AP000769.1 HEMK1 NPHP3 NR2C2 PAXBP1 TMEM63A DCAF16 GK5
DNAH14 ABI2 TTLL3 CLK2 RBM6 KANSL3 ZNF862 TSC1 ALG13 OGT LRIG2 ALMS1 STAG3L5P AUTS2 ARHGEF38 ZNF33B CDC14A NOTCH2NLA ZNF37BP CCNT2 ZNF84 RCOR3 ANGEL2 SDHAP1 NKTR
PARP6 VN1R53P ZNF280D SGK3 OGA GTF2IRD2B ZNF337 SLC4A7 NBPF9 WASH5P ATOSA ANKRD10 CHD2 PATJ TTC6 ZNF736 TAF1 SPDYE16 NCBP3 GTF2IP20 MYB WSB1 LPP THADA AGAP12P
NBPF19 MPV17L AP000347.2 THEM4 UVRAG ZNF558 AGO3 SMG1P1 AGAP6 FARP1 C2orf72 INO80D POLR1HASP NBPF12 ARSG MGA ZNF264 ANKRD36 ZNF767P POLI RORB SLC35A3 RBM33 ZNF875 PRDM9
RP11-1264N5.1 SYNE2 ZNF451 SMG1P3 RBM39 ZNF292 ZNF841 RGPD6 SHPRH ECHDC2 RP11-496H1.1 SRRM2 CPLANE1 ZNF700 HERC2P9 PNISR ZNF266 NBPF10 TRIM52 RP11-114M1.3 ARID1B TRMT9B RABL2A RP11-553D4.2 ZFP14
PRR14L GUCY1A2 PFN1P2 ELK4 ZNF587B RAB11FIP1P1 ZNF91 AGAP4 CEP192 ZDHHC21 CCDC191 RNF115 AFDN KANSL1 LRRC37A3 ELMOD3 ZNF439 SENP6 TNRC6A NHLRC3 NPIPA1 RP11-98J23.1 AHI1 RP11-33B1.1 HACE1
UBE2G2 PTBP2 ARSD VPS13B FRY NSUN5P1 ZNF587 EP400P1 BLTP1 SANBR RP4-800G7.2 TBC1D3G RGL2 KMT2A RP11-504P24.3 ARHGEF7 PHF3 EPC1 VEGFA MRTFB ZNF708 AMY2B RP11-124L9.1 ZNF417 ZNF562
ZNF814 PCMTD2 HERC1 RRP7BP CH17-5A7.1 CFLAR TBL1XR1 ARHGAP8 ACP6 CEP350 TTC3 ZKSCAN8 DGKH NHLRC2 RNF213 RBM12B MAPKAPK5 ATF7IP AGAP9 PLEKHH2 RBM26 ZNF460 OBP2A CLEC2D RPL32P3
AKAP13 AC092881.1 SFT2D2 OR14A2 MYSM1 HNRNPH1 INPP4A PPP1R9A BBIP1 BIRC6 C1QTNF6 ARHGEF2 ZNF251 MTMR11 ANKRD36B ZNF780B NBPF14 ITGAM ICE2 ZNF891 BTAF1 DNAH5 DRC3 PHIP SH3YL1
PPP1R12B STAG3 SUPT7L DPY19L3 EEF2K ZNF195 PPP1R3E LINC02210 ZNF648 CLK1 AC009237.8 POLR2J3 MYO6 ZNF652 RP11-274B21.1 KMT2C HEATR5B TRIM66 PEX1 GPCPD1 BAZ2B SLC25A16 INTS6 TRIM45 AF011889.5
